Relations of Homo sapiens ERBB3 in MSigDB transcription factor motif sets, through Pathway Commons

ERBB3 has its expression controlled by EGR4; FOXA1; FOXO4; GATA1; HNF4A; LEF1; LMO2; MAZ; MYOD1; PITX2; PTF1A; REPIN1; RXRB; SP1; SPI1; TCF12; TCF3; TFAP4; ZEB1; ZIC1; ZIC2; ZIC3.